skin development
Canis lupus familiaris, Gene Ontology annotations

The process whose specific outcome is the progression of the skin over time, from its formation to the mature structure. The skin is the external membranous integument of an animal. In vertebrates the skin generally consists of two layers, an outer nonsensitive and nonvascular epidermis (cuticle or skarfskin) composed of cells which are constantly growing and multiplying in the deeper, and being thrown off in the superficial layers, as well as an inner vascular dermis (cutis, corium or true skin) composed mostly of connective tissue.

Identifier: GO:0043588
Synonyms: animal skin development
Parent terms: is a animal organ development
Child terms with annotated genes: keratinocyte differentiation (47); skin morphogenesis (4); sebaceous gland development (3); skin epidermis development (39)
Aspect: biological process
Evidence codes: IBA biological aspect of ancestor; IEA electronic annotation; ISS sequence or structural similarity

Genes annotated directly (6):
- COL1A1 (collagen type I alpha 1 chain): involved in, IBA
- DSP (desmoplakin): involved in, IBA; IEA
- COL5A2 (collagen type V alpha 2 chain): involved in, IBA
- COL1A2 (collagen type I alpha 2 chain): involved in, IBA
- COL3A1 (collagen type III alpha 1 chain): involved in, IBA; IEA
- KRT9 (keratin 9): involved in, IEA; ISS

Genes annotated directly: involved in, IEA (14):
ABCB6, CDH11, DACT2, DHCR24, FBN1, ITGA3, MYD88, NFKBIZ, PLEC, RYR1, TFAP2B, TRAF3IP2, TSSK1, WNT10A

Further genes annotated to more specific terms (80):
- A0A8I3PRP9
- ACER1 (alkaline ceramidase 1)
- ALOX12 (arachidonate 12-lipoxygenase, 12S type)
- ALOX12B (arachidonate 12-lipoxygenase, 12R type)
- ALOXE3 (arachidonate lipoxygenase 3)
- ALX4 (ALX homeobox 4)
- ANXA1 (annexin A1)
- BCL2 (BCL2 apoptosis regulator)
- CASP3 (caspase 3)
- CLDN1 (claudin 1)
- CLIC4 (chloride intracellular channel 4)
- CSTA (cystatin A)
- CYSRT1 (cysteine rich tail 1)
- DLX3 (distal-less homeobox 3)
- DSG1 (desmoglein 1)
- ELOVL1 (ELOVL fatty acid elongase 1)
- EPHA2 (EPH receptor A2)
- ERRFI1 (ERBB receptor feedback inhibitor 1)
- EXPH5 (exophilin 5)
- FA2H (fatty acid 2-hydroxylase)
- FLG (filaggrin)
- FOXI3 (forkhead box I3)
- FZD3 (frizzled class receptor 3)
- GATA6 (GATA binding protein 6)
- GRHL3 (grainyhead like transcription factor 3)
- HDAC1 (histone deacetylase 1)
- HDAC3 (histone deacetylase 3)
- IFT22 (intraflagellar transport 22)
- IFT27 (intraflagellar transport 27)
- IL18 (interleukin 18)
- INHBA (inhibin subunit beta A)
- KDF1 (keratinocyte differentiation factor 1)
- KRT1 (keratin 1)
- KRT10 (keratin 10)
- KRT127 (keratin 127)
- KRT2 (keratin 2)
- KRT25 (keratin 25)
- KRT27 (keratin 27)
- KRT28 (keratin 28)
- KRT3 (keratin 3)
- KRT72 (keratin 72)
- KRT73 (keratin 73)
- KRT74 (keratin 74)
- KRT75 (keratin 75)
- KRT76 (keratin 76)
- KRT77 (keratin 77)
- KRT78 (keratin 78)
- KRT80 (keratin 80)
- KRT81 (keratin 81)
- KRT82 (keratin 82)
- KRT83 (keratin 83)
- KRT84 (keratin 84)
- KRT85 (keratin 85)
- KRT86 (keratin 86)
- KRT88 (keratin 88)
- LOC100683250 (keratin, type II cytoskeletal 3-like)
- LOC119863999
- LOC119876865 (corneodesmosin)
- LSR (lipolysis stimulated lipoprotein receptor)
- MAFB (MAF bZIP transcription factor B)
- MED1 (mediator complex subunit 1)
- OPN3 (opsin 3)
- PI3 (peptidase inhibitor 3)
- PLA2G10 (phospholipase A2 group X)
- PNPLA1 (patatin like phospholipase domain containing 1)
- POU2F3 (POU class 2 homeobox 3)
- PSEN1 (presenilin 1)
- RHBDF2 (rhomboid 5 homolog 2)
- SCEL (sciellin)
- SLC39A2 (solute carrier family 39 member 2)
- SLC39A7 (solute carrier family 39 member 7)
- SOX9 (SRY-box transcription factor 9)
- TGFB2 (transforming growth factor beta 2)
- TGM1 (transglutaminase 1)
- TMEM79 (transmembrane protein 79)
- TP63 (tumor protein p63)
- TXNIP (thioredoxin interacting protein)
- UGCG (UDP-glucose ceramide glucosyltransferase)
- WNT16 (Wnt family member 16)
- WNT5A (Wnt family member 5A)
